Organism: Mus musculus
Source: miEAA, GO Annotations indirect mature

microRNAs (1):
- mmu-miR-301b-3p

microRNA set: steroid hydroxylase activity (GO:0008395)
